# ZNF205 human tf ARCHS4 coexpression

Organism: Homo sapiens
Source: Enrichr library ARCHS4 TFs Coexp
Set type: genes whose expression correlates most with the named gene across public RNA-seq samples
Resource: http://amp.pharm.mssm.edu/archs4

Genes (299):
AC006116.20, AC093724.2, AC111155.1, ADAM15, AGAP3, AGRN, AKT1, AKT1S1, ALYREF, ANAPC2, ANKRD52, AP1B1, AP1S1, APH1A, ARFGAP1, ARHGAP39, ARHGDIA, ATAD3A, ATN1, ATP13A2, B4GALNT4, B4GALT2, BAG6, BCAR1, BOP1,
BSG, BTBD2, CAMK1D, CAPNS1, CARM1, CASKIN2, CCAR2, CD151, CD276, CDC16, CDC34, CDC37, CDC42BPB, CDC42EP1, CDK16, CENPB, CEP170B, CHERP, CHLSN, CHPF, CLPTM1, CLTB, CLUH, CNOT12, CPSF1,
CSNK1E, CTB-50L17.10, CTC-471F3.5, CTXN1, CYFIP1, DAB2IP, DAPK3, DAZAP1, DBN1, DCP1A, DCPS, DDR1, DDX54, DHX30, DNAJC25-GNG10, DPYSL4, DTX4, DUS1L, DVL1, DYNC2I2, E4F1, EDC4, EEF2, EIF3B, EIF3C,
EIF4G1, EPHB4, EPN1, ERF, ESRRA, EXOC7, FAM171A2, FASN, FASTK, FBXW5, FGFRL1, FKBP10, FKBP4, FSCN1, FZR1, GAA, GAL3ST4, GALNT2, GCN1, GFER, GIPC1, GLIS2, GNB2, GPC1, GREB1L,
GRINA, GSK3A, GTF3C1, GTPBP6, H1-10, HDGF, HDLBP, HES4, HGS, HNRNPAB, INF2, INO80E, INPPL1, INTS1, IPO4, IRAK1, IRF2BP1, ISOC2, JAG2, JMJD8, KDM5C, KHSRP, KIF1C, KLC2, KLHL17,
LAMA5, LLGL1, LMNB2, LONP1, LRFN4, LRP3, LRRC14, LRRC45, LZTS2, MAP2K2, MAP3K6, MAP7D1, MAPKAPK2, MAST2, MAZ, MBD3, MEGF8, MGAT4B, MLST8, MOGS, MRPL12, MRPL28, MRPS2, MRPS34, MTA1,
MTCH1, MYBBP1A, MYO1C, NAA60, NACC1, NCLN, NCOR2, NECTIN2, NELFB, NEURL4, NFE2L1, NIBAN2, NKAIN4, NOC2L, NPM3, NR2F6, OBSL1, OPLAH, OR2A42, PES1, PFDN6, PGP, PIK3R2, PINK1, PLXNA1,
PLXNB2, POLDIP2, POLRMT, PPDPF, PPP1R12C, PPP1R14B, PPP1R16A, PPP1R26, PPP5C, PRKCSH, PRPF19, PRRC2A, PSMD3, PTBP1, PTGES2, PTMS, PTOV1, PTPA, PTPN23, PTPRU, PYCR1, RAB11FIP3, RAB1B, RAB35, RABL6,
RAC3, RBM42, RCC1L, RECQL4, RELA, REPIN1, RFNG, RHBDF1, RHOT2, RNF187, RNF40, RP11-110J1.2, RP11-356I18.1, RP11-402L1.12, RP11-560B16.5, RPL7A, RPL8, RPRML, RRP36, RUVBL2, SACK1G, SACK1H, SARS2, SBF1, SCAF1,
SCAP, SCRIB, SCYL1, SDF4, SELENON, SEMA3F, SENP3, SF3A2, SGTA, SH2B1, SH3GL1, SH3GLB2, SIN3B, SIX5, SLC25A1, SLC25A10, SLC27A4, SLC2A4RG, SLC4A2, SLC52A2, SMARCA4, SMG5, SMTN, SNRNP70, SNRPFP1,
SPATA2L, SPIB, SPINDOC, STK25, STRN4, STUB1, SYDE1, SZRD1, TAOK2, TBC1D16, TBC1D9B, TBCD, TEAD4, TELO2, THOP1, TMEM129, TMEM132A, TMEM184B, TMEM250, TMEM259, TMUB1, TOMM40, TPRN, TRAF7, TRAP1,
TRIM28, TRIP6, TSPAN4, U2AF2, UBA1, UBALD1, UBE2M, UBE2S, USP5, VARS1, YKT6, ZBTB12, ZBTB45P2, ZC3H7B, ZDHHC8, ZNF219, ZNF282, ZNF358, ZNF512B, ZNF598, ZNF629, ZNF768, ZNF777, ZNF787
